Organism: Mus musculus
Source: miEAA, miRPathDB GO Biological process mature

microRNAs (1):
mmu-miR-1943-5p

microRNA set: negative regulation of TORC1 signaling
